Gene list: IM-9
Species: Homo sapiens
Database: Enrichr library DepMap CRISPR GeneDependency CellLines 2023
Set type: genes whose CRISPR knockout reduces the fitness of a cancer cell line
Resource: https://depmap.org/

Genes (594):
LAMTOR4 PNKP REV3L PPM1G LLPH GOLT1B PRPF39 CDS2 CBFB COG4 ATP13A1 THAP5 SHOC2 VCL MICOS10 EARS2 ATP1B3 GPAT2 ATXN2 STN1 PRUNE1 RPL7L1 ZBTB45 SACK1E ZNF91
IL9R ATP6V0A1 RPL35A ANP32E WARS2 RPL23A TMEM11 KCNC4 CTDNEP1 C2orf68 SMS YTHDF2 MTFP1 GLRX5 MBTPS2 C3orf38 LCE2C LIAS EHMT2 NFRKB GET4 STOX1 CDK6 COASY MRPS17
SLC31A1 BCS1L PTTG1 TUBE1 COX6C SOX30 CYP27B1 LRP8 KLHL11 AIFM2 RBM12 IL36B RHOT1 ARPC2 RHBDF1 TSLIG3B RELA TIMM50 UBE2S TNPO1 MRPL11 CASTOR1 CIRSR TEDC1 HSD17B12
LIMD2 MTRF1L KRTAP21-1 COQ2 GGCX SEPHS2 H3C7 GATAD1 VPS52 RSAD1 PIK3CA AQP7 DROSHA INTS10 TWF1 JMJD6 IKBKB NASP DOLK GON4L DEFB129 HUS1 SNRPD3 ANKRD49 H2AC25
SLC25A5 COX4I1 EGR2 H4C4 CAD RPL21 TRIM61 ADSS2 TEDC2 KRT8 FIS1 RUNDC3A PYM1 FAM50A RCC1L TEFM SLC25A1 MYBL2 ZBTB12 GRAP MALL UBE2J2 SMG1 TAFAZZIN VMA21
RPS2 DPM2 SDHB SH3GL1 CD300LG CRIP3 DLST PCYT2 MAFG PSMG1 RAD51B MRPL58 ZNF217 GAS2L2 NGFR ZNF730 GFM1 FAAP100 SIGMAR1 RAB7A TACC3 IBA57 EIPR1 RPSA RFWD3
ATP5ME KIF18B TBL1XR1 SETD2 EED ALG10B TMX2 INHBE NR2C2AP RPL15 FANCI TWNK CERS2 BAP1 ETNK1 STRIP1 GATC COIL UMPS CUL2 H2AC8 PPIH ERCC4 RASL10B RABIF
LYPLA1 PHF8 SLC25A19 POLR1G PRORP BRD1 RNF40 RPS10 AP3M2 EXOC7 PTK2 GET1 POGZ GCSH SLC3A2 COX11 CEP55 B3GALT4 IDH3A GART PFAS CKS2 ATAD5 CCND3 SDHAF2
RAP1A PDCD6IP LYSMD1 OLA1 CNPY4 AK2 HSP90AA1 EEF1A1 UCN MDM2 DUXA MRPS18B UBE2T ZNF143 HIGD2A FARS2 RPL36A TADA2A SETD1B FPGS GLI1 METTL27 EIF5B RBSN UFM1
MRPS7 NAGLU DPH1 TMED5 CBX1 SYNCRIP CTBP2 UBE2V1 ANXA9 CARM1 MED25 NDUFB6 ZNF486 ATXN10 TCERG1 MUC20 SUGP2 EIF3L CEPT1 NFKBIE CDC42SE1 RER1 C16orf86 C18ORF21 RHOA
PMVK PDCD5 RPL6 NMNAT1 SLC20A1 SUZ12 FKBPL ESCO2 MRPS6 KCNMB4 SLC30A7 NARS2 LGALS9 SIGLEC11 ANAPC13 MCPH1 ANKRD17 ZBTB9 TIPRL WAC INTS15 CACNB3 BLOC1S3 TAF13 CLCC1
USP18 ARF6 RBM10 MEAF6 MGAT1 LSM12 H1-2 LCMT1 NPM1 KAT7 INTS4 TMEM97 SOCS5 TOR2A MRPS27 CIAO2A PNISR S100A14 BTAF1 SEPSECS PTBP1 UQCR11 MDM4 MYG1 ENPP7
DRAP1 TSEN34 ABHD15 PI4KB C17orf58 CMIP IMMT EMC1 MRPL50 COX10 RFK SREK1 PRKAG1 PAX5 C9orf78 COA5 MRPL16 MRPL14 ATP5MC2 UNC50 KIFBP RPRD1B PPA2 CRYGD ISCA1
ASH2L RTTN TIPARP SAP130 NSUN5 C10orf95 CROCC KCTD10 GPI PNRC2 MTHFD1 KIF14 ABHD17A BRCA1 DNAJA1 MAPRE1 CHD8 TAF1D EXOC8 TNFRSF8 PTDSS1 TOMM70 NDUFB4 EEFSEC MRPS2
RPIA POLQ ERCC1 MBLAC1 TPRKB RNF168 ZFC3H1 UBE3D MRPS9 SSBP3 HNRNPA1L2 MYO1H UBIAD1 PSTK MRPL20 EIF1AY ZNF236 SLC6A6 TGFBRAP1 PRKRIP1 ERAL1 SLC7A5 ZRANB2 JUN MRPS25
ARF1 VPS4A FAS EXOC2 KRTAP10-9 PTP4A2 NACA2 UNC13D TXNRD1 STAMBP SUMO2 ACSL4 RSRC2 H3C11 RPP25L KIAA2013 KRTAP12-4 SVBP NRAS MED15 CHTF18 PARS2 SMIM3 HEATR5B UFL1
TUFM YIPF5 DPY30 THOC6 DNAJB11 XRCC2 SEC62 IKBKG WDR48 TAF6L ADAT3 CCND2 IRF4 VPS45 PPP2R2A ITPK1 CPOX SIRT7 RBM33 CCNT1 IPPK CHKA CENPP SOWAHC TRIP13
HNRNPR ZNF468 MRPL12 CSDC2 WASHC5 CORO6 MAPK6 PPCS QRSL1 LENG8 MRPS26 NDUFAF4 MRPL23 MKRN1 C6orf89 TUBB4B SPTSSA CNOT2 RRP36 AMY2A ORC3 NSMCE1 RNASEK CWC25 ITGAV
RRN3 TSR3 KEAP1 NFE2L3 TERT NADK UCHL5 PRDM10 CHTF8 RIPK3 MEMO1 SPRR1B RNASEH2A MBNL1 MED19 RARS2 RRAGC STUB1 RPL13A LCE1F CYC1 H3C1 RFX5 MRPL13 COG2
RFC1 SLC25A22 NAMPT C2CD4D NDRG3 CHTOP TEPSIN KRTAP9-6 EIF3K WDR26 MRPS15 ATMIN CCNC UFC1 PEX6 HEATR3 SSBP1 LAGE3 RHPN1 HARS2 SPAG5 SSX5 ALDOC STAT5A BET1
CYB5B RANBP1 UBR5 POT1 CDIN1 MBTD1 HOXC10 CPAMD8 UXS1 DDA1 SLC25A28 TECR HOXC13 TRMT10C MT1F EBF1 FANCA HEXIM1 PRCC H2AC7 USP1 AARS2 DIP2B ARMC6 MIOS
CDC25A UVRAG LST1 DHODH PPM1D PEDS1 LIG1 YWHAZ KDM8 ARID1A FOXK1 MRPL24 GCN1 RTRAF TRUB2 UBC DAXX EMC8 TRMT61A BCDIN3D SPRR1A RRAGA TSC22D2 CAMLG B3GAT2
TEN1 HSD17B10 COA3 WDR70 PDE6H HNRNPA0 EMC4 LENG1 CLDN6 TSFM MRPL47 MAP2K1 EIF4H SCARF1 DDX1 FCGR1A HAPSTR1 RCOR2 TTC22 PHF12 MRPL17 NDUFB1 SCLY SCNM1 MAPK1
KDSR TBC1D10C IMPDH2 MRPL28 PIK3R4 MED24 COX15 HIPK1 GSTP1 VPS16 ANKRD65 LAMTOR1 WDR36 ACD CNOT9 KNTC1 CHIC2 ZNHIT1 ATP5IF1
